Organism: Homo sapiens
Source: CellMarker 2.0
Tissue: Undefined
Condition: Basal cell carcinoma

Marker genes (4):
- CD2 (CD2 molecule): experiment (PMID 31359002, 33868792)
- CD3D (CD3 delta subunit of T-cell receptor complex): experiment (PMID 31359002, 33868792)
- CD3E (CD3 epsilon subunit of T-cell receptor complex): experiment (PMID 31359002, 33868792)
- CD3G (CD3 gamma subunit of T-cell receptor complex): experiment (PMID 31359002, 33868792)

Cell type: T cell, Undefined, Basal cell carcinoma
Cell Ontology: CL:0000084
Papers: Clonal replacement of tumor-specific T cells following PD-1 blockade. Nature medicine 2019 (PMID 31359002) | Investigating Mechanisms of Response or Resistance to Immune Checkpoint Inhibitors by Analyzing Cell-Cell Communications in Tumors Before and After Programmed Cell Death-1 (PD-1) Targeted Therapy: An Integrative Analysis Using Single-cell RNA and Bulk-RNA Sequencing Data. Oncoimmunology 2021 (PMID 33868792)
